Organism: Homo sapiens
Source: Enrichr library Rare Diseases AutoRIF ARCHS4 Predictions
Set type: genes associated with a disease
Resource: https://amp.pharm.mssm.edu/geneshot/

Genes (200):
AQP9, SIPA1, FBRS, ACSL1, ADAM8, IL4R, NCF4, PLEKHO2, PIK3R5, HLA-E, PBX2, EFHD2, DENND4B, PARVG, UPF1, CFP, CORO1A, MAPKAPK2, ATP2A3, ABCA7, NFKB2, HLA-B, STAT5A, CYTH4, TLR8,
PACSIN2, CHST11, PIM1, AP5B1, ARHGAP27, SUN2, ZC3H12A, UNC13D, UNC93B1, SMAP2, STK40, TMC6, IGF2R, WIPF1, RAB35, CRTC2, OGFR, RP11-488L18.4, NCF1, LGALS9, ADCY7, ARRB2, ZDHHC18, CTDSP1, CMTR1,
ARHGAP4, CTSS, RELT, ELF4, DOK3, NCKAP1L, LCP1, GAK, ELL, OSCAR, PILRA, NOD2, TLR2, FGR, RNF19B, IRF1, TEP1, LCP2, ITGAX, XPO6, KDM2A, VSIR, ATG16L2, SLC6A6, TGFB1,
RAPGEF1, VASP, WAS, MYO1F, ARHGEF2, HCK, CLASRP, HCLS1, NUP210, GRK6, RPS6KA1, TRIM25, BTK, CYBA, TRAPPC14, R3HDM4, MCL1, DOCK8, ABTB1, NLRC5, NRROS, FERMT3, IRF5, TFEB, MX2,
ARHGAP30, LILRB2, DOCK2, CYTH1, MYO9B, EVI2B, TNIP1, MYO1G, ARHGAP45, MSN, TYK2, FMNL1, NBEAL2, AKNA, LSP1, PRKCD, NCF2, PPP6R1, GBP2, LYN, EHBP1L1, APOBR, PIK3CG, NADK, RASSF5,
NFAM1, EML3, GRK2, IL10RA, TLN1, CSF2RB, ISY1-RAB43, STAT5B, TCIRG1, IL17RA, RELB, MAN2B1, STXBP2, TAGLN2, RASGRP2, TNFRSF1B, ARHGEF1, PTPN6, TAP1, PTK2B, SYK, RHOG, LILRB3, GPSM3, KLF13,
DCAF15, RIN3, FURIN, XAB2, ALOX5, PIK3CD, SIGLEC9, MOB3A, CDC42SE1, PIM3, STAT6, SPI1, IL6R, DIAPH1, CCDC88B, LITAF, IKZF1, DNM2, SHKBP1, THEMIS2, TRAPPC10, GNAI2, STX11, EHD1, NCF1B,
KHNYN, VAV1, SH3BP1, PLCB2, GMIP, ADGRE5, PPP1R18, HLA-A, MGAT1, ARAP1, CSK, LAPTM5, PRMT2IP, DENND3, MAP3K3, ADGRE2, TNFRSF14, AOAH, PIK3AP1, SBNO2, ANXA11, LRCH4, APBB1IP, BCL3, NCF1C

Set: Severe congenital neutropenia autosomal recessive 3
